Decreased CSF/serum albumin ratio
Homo sapiens, Human Phenotype Ontology gene annotations

A reduction below normal limits of the ratio of the cerebrospinal fluid (CSF) albumin concentration to serum albumin concentration.

Identifier: HP:0030978
Parent terms: is a Abnormal CSF/serum albumin ratio

Genes with this phenotype in their diseases (1):
- NGLY1 (N-glycanase 1): congenital disorder of deglycosylation 1 (OMIM:615273, 7/9)
